Organism: Homo sapiens
Source: miEAA, NPInter mature

microRNAs (2):
- hsa-miR-4279
- hsa-miR-3116

microRNA set: THBD
